Organism: Bos taurus
Source: Gene Ontology annotations
Aspect: molecular function
Evidence codes: IEA electronic annotation

Genes annotated directly (1):
- FCSK (fucose kinase): enables, IEA

GO term: fucokinase activity
Catalysis of the reaction: L-fucose + ATP = beta-L-fucose 1-phosphate + ADP + 2 H+.
Identifier: GO:0050201
Parent terms: is a kinase activity; is a phosphotransferase activity, alcohol group as acceptor
